microRNA set: Vprbp
Species: Mus musculus
Database: miEAA, miRTarBase mature

microRNAs (10):
- mmu-miR-3572-3p
- mmu-miR-466d-5p
- mmu-miR-466f
- mmu-miR-466i-5p
- mmu-miR-466k
- mmu-miR-466l-3p
- mmu-miR-466l-5p
- mmu-miR-5098
- mmu-miR-590-3p
- mmu-miR-696
